GO term: protein unfolding
Species: Aspergillus nidulans FGSC A4
Database: Gene Ontology annotations
Description: The process of assisting in the disassembly of non-covalent linkages in a protein or protein aggregate, often where the proteins are in a non-functional or denatured state.
Identifier: GO:0043335
Parent terms: is a cellular process
Aspect: biological process
Evidence codes: IBA biological aspect of ancestor; IEA electronic annotation

Genes annotated directly (4):
- hsp78 (chaperone ATPase HSP78): involved in, IBA; IEA
- pex6 (AAA family ATPase peroxin 6): involved in, IBA
- pex1 (AAA family ATPase peroxin 1): involved in, IBA
- ANIA_00858 (chaperone ATPase HSP104): involved in, IBA; IEA
